# dehydroascorbic acid transmembrane transporter activity

Organism: Bos taurus
Source: Gene Ontology annotations
Aspect: molecular function
Evidence codes: IEA electronic annotation; ISS sequence or structural similarity

Enables the transfer of dehydroascorbate, 5-(1,2-dihydroxyethyl)furan-2,3,4(5H)-trione, from one side of a membrane to the other.

Genes annotated directly (4):
- SLC2A2 (solute carrier family 2 member 2): enables, ISS
- SLC2A8 (solute carrier family 2 member 8): enables, IEA; ISS
- SLC2A10 (solute carrier family 2 member 10): enables, IEA
- SLC2A1 (solute carrier family 2 member 1): enables, IEA

Identifier: GO:0033300
Synonyms: dehydroascorbate transporter activity
Parent terms: is a vitamin transmembrane transporter activity
